Transcription factor: ZNF397 (zinc finger protein 397)
Species: Homo sapiens
Database: ChEA3 tissue library, muscle
Content: genes co-expressed with the factor in samples of this tissue

Co-expressed genes (300):
RHD, ZNF333, SPATA17, RP11-484L7.1, HNRNPA1P40, ARHGEF26, RP5-994D16.11, SRGAP1, RBM22P2, RP3-499B10.3, MSR1, SCYL3, YIPF4, SLC3A1, GARIN2, SAG, PLD5, RP11-354K4.1, RP11-358L22.2, SLC60A2P1, SHH, STPG1, RP1-190J20.2, PDZD7, KATNBL1P1,
EXPH5, PCDHB1, DCD, AP000619.5, CTD-2521M24.4, ZNF688, ZNF462, MMAB, RP11-107P7.2, RP11-617J18.1, RP11-24B13.2, RP11-324H7.1, MTND2P7, RGS12, VN1R31P, SLC24A2, Z97634.3, CRB1, RPS23P8, RP13-93L13.2, C3orf62, SIX3, SPACA1, SPATA4, RP11-344L13.1,
RPS6P7, RNFT2, MIXL1, SH2D3A, RP11-123C21.2, ZC3H8, USP8, STK31, AL031601.5, RP11-694O4.1, CTC-479C5.12, GDPGP1, VN1R36P, CCNI2, AVL9, RP11-113I24.1, SOX2, HTATSF1P1, MYADML, PTAFR, AC006509.7, APOBEC3D, RIT1, CNNM2, EYA1,
CAPN12, ZNF70, OR5T3, MYO15A, GEMIN6, AC009313.2, CSAG1, RP11-567B20.2, RP5-928E24.4, OR4A3P, B3GAT2, CNR2, RGS16, RP11-290O12.1, RP11-179A10.2, ZNF891, TBR1, LYPD4, OR52J1P, CTD-2062F14.2, AC005752.10, TYR, PRDM14, VSX2, RPS20P2,
RP11-691N7.6, MARCKSL1P2, ZNF26, STK3, LCMT2, RAX, RP11-390K5.1, OR5M12P, SCLY, RPS20P35, AC012497.2, ZBTB8A, CMB9-22P13.1, RP11-483E23.3, CD37, OR7E41P, CSAG3, RP11-814E24.1, FABP5P4, PPM1K, AC016700.6, GAGE12H, CREG2, RP11-955H22.4, SLC25A45,
OPRPN, PRRG3, OR4G11P, CH507-152C13.3, MTND6P10, RPL39P3, SCAI, ZBTB25, PGM5P2, PSD4, TMEM144, DAPL1, RIC8B, ZNF101, GPM6A, ZNHIT1, CTD-2272G21.1, MTND1P23, MDM4, OR6C71P, SLC13A5, ANKS1B, RP11-328L11.1, CHST12, AMER3,
PAX6, RPS6KA5, RP11-563H6.1, MRNIP, DPP6, ZNF285, LRIG2, ZNF431, UBXN6, ZNF527, IL12RB1, MED28, NEUROD1, GPLD1, GRM6, GPALPP1, PATE2, SNX29P2, PINLYP, RP11-1217F2.18, RP11-154D6.2, CYP1A2, C20orf144, LRCH3, VN1R17P,
NCMAP, ZNF674, SPIRE2, EXOSC6, SLC35E3, METTL8, MARVELD3, AGGF1P5, AC005255.3, ZNF814, RP11-761N21.2, TOR1AIP2, SPIB, ZNF793, FZD3, RP11-118H4.3, MGA, RPL41P2, DNAJB7, MTND2P6, PAAF1, SPN, RP11-628J14.1, ZNF440, ZBTB8B,
CCL22, GABPB2, FBXL20, GTF2IP13, LIPH, RP11-506B6.5, CHST6, ZFP14, RP11-111M22.2, TCF23, OR4U1P, TRAPPC2, SGK3, LAT2, HYPK, BMPR1B, OR6C74, CA5A, SEC14L3, CCNB3P1, ZNF587, PROM2, ZNF546, ZNF483, PCDHA1,
ATOH7, IKZF3, ZNF506, ZNF713, AC000367.1, EFCAB5, CPEB1, MTND6P13, AGO3, HINFP, GK5, TUBGCP4, VPS53, RP11-386I23.1, OLA1P2, CRABP1, ZNF264, CAPS, ZNF791, PEX26, BCAS4, CATSPER2, OR6C75, HCAR1, C2orf92,
ZNF557, SFXN2, OR8V1P, ZNF430, GANC, MIA2, CFAP221, LRRC74B, YWHAQP5, LRRC57, EEF1A1P31, KAT7, ANK3, ZNF8, TIPE1, PLPP2, RP11-229P13.2, HYCC2, GATAD1, RSKR, ZNF7, RP11-44D5.1, CRYBA1, NANOG, CLN3,
TFAP4, PAN3, PCDHA5, CDIN1, SCIN, CTC-575D19.1, CRPPA, CYP4F8, MTO1, NAP1L6P, USP49, IZUMO1, TAF8, SSBP2, ZNF383, OR4K12P, AL354828.1, PRSS27, ALG9, ZNF554, RP6-166C19.22, ZNF445, CARD8, CU104787.1, OR1AB1P
